Organism: Homo sapiens
Source: Harmonizome dataset TISSUES Text-mining Tissue Protein Expression Evidence Scores
Set type: tissue
Association: protein-tissue associations from automated text-mining of biomedical literature
Measurement: association by text-mining

Genes (64):
- MMD (monocyte to macrophage differentiation associated)
- ATP1A2 (ATPase Na+/K+ transporting subunit alpha 2)
- FBXL15 (F-box and leucine rich repeat protein 15)
- KLF12 (KLF transcription factor 12)
- XRCC6 (X-ray repair cross complementing 6)
- STAM (signal transducing adaptor molecule)
- LOXL3 (lysyl oxidase like 3)
- CACNA1A (calcium voltage-gated channel subunit alpha1 A)
- LOXL4 (lysyl oxidase like 4)
- AOPEP (aminopeptidase O (putative))
- MYL9 (myosin light chain 9)
- PANX1 (pannexin 1)
- ALDH18A1 (aldehyde dehydrogenase 18 family member A1)
- MIR10A (microRNA 10a)
- NR2F6 (nuclear receptor subfamily 2 group F member 6)
- KLF15 (KLF transcription factor 15)
- CTPS1 (CTP synthase 1)
- ACADS (acyl-CoA dehydrogenase short chain)
- TICAM2 (TIR domain containing adaptor molecule 2)
- LOXL2 (lysyl oxidase like 2)
- TXNDC9 (thioredoxin domain containing 9)
- CALCA (calcitonin related polypeptide alpha)
- MRS2 (magnesium transporter MRS2)
- LOXL1 (lysyl oxidase like 1)
- TAC1 (tachykinin precursor 1)
- MIR222 (microRNA 222)
- LIMK1 (LIM domain kinase 1)
- IGFBP7 (insulin like growth factor binding protein 7)
- MIR223 (microRNA 223)
- BMP2K (BMP2 inducible kinase)
- ACTA2 (actin alpha 2, smooth muscle)
- STAM2 (signal transducing adaptor molecule 2)
- S100A12 (S100 calcium binding protein A12)
- PTGIR (prostaglandin I2 receptor)
- MIR145 (microRNA 145)
- NOTCH1 (notch receptor 1)
- SERPINB3 (serpin family B member 3)
- TGM4 (transglutaminase 4)
- PTK7 (protein tyrosine kinase 7 (inactive))
- HTN3 (histatin 3)
- EFNA5 (ephrin A5)
- MIR146A (microRNA 146a)
- KLF2 (KLF transcription factor 2)
- MIR17 (microRNA 17)
- EPHB4 (EPH receptor B4)
- DLL4 (delta like canonical Notch ligand 4)
- VIP (vasoactive intestinal peptide)
- PLIN2 (perilipin 2)
- EFNB2 (ephrin B2)
- MYH11 (myosin heavy chain 11)
- NCOA1 (nuclear receptor coactivator 1)
- RBPJ (recombination signal binding protein for immunoglobulin kappa J region)
- CRP (C-reactive protein)
- ELN (elastin)
- S100A8 (S100 calcium binding protein A8)
- PTGES (prostaglandin E synthase)
- RICTOR (RPTOR independent companion of MTOR complex 2)
- NOTCH4 (notch receptor 4)
- FGF2 (fibroblast growth factor 2)
- FOSB (FosB proto-oncogene, AP-1 transcription factor subunit)
- JAG1 (jagged canonical Notch ligand 1)
- MMP9 (matrix metallopeptidase 9)
- PER1 (period circadian regulator 1)
- CD163 (CD163 molecule)

Gene list: superficial temporal artery
In human anatomy, the superficial temporal artery is a major artery of the head. It arises from the external carotid artery when it bifurcates into the superficial temporal artery and maxillary artery. (BRENDA Tissue and Enzyme Source Ontology, BTO_0003747)
